Organism: Homo sapiens
Source: Harmonizome dataset DisGeNET Gene-Disease Associations
Set type: disease
Association: gene-disease associations curated from genetic association studies
Measurement: genetic association by data aggregation from genome-wide association and other genetic association studies

Genes (170):
NPPA, SGCA, SURF1, SPART, ECHS1, PDHA1, NTRK1, PRKAR1A, SARDH, VCP, POLG, HLA-DQB1, GPR42, PRKACA, GNAS, TBK1, NDUFA10, NDUFS8, EIF2B4, COXFA4, LRP2, PSMD12, CCNF, GLT8D1, ANXA11,
C19orf12, EDNRA, NDUFS2, LEPR, PGK1, FLT4, TACO1, MATR3, PFN1, OPTN, GRIN2A, FIG4, DDC, ESS2, NDUFA9, DGCR8, PON2, TAF15, EIF2B5, C9orf72, ADRA2B, EIF2B1, CXCR6, CASR, USP8,
BCS1L, NDUFS4, CHMP2B, SMARCB1, COX10, DGCR2, BMAL1, DEAF1, PET100, BPTF, LIPT1, HNRNPA1, GSK3B, PDE11A, NCAM1, HGSNAT, B4GALNT1, ATXN2, TREM2, EIF2B3, SRPX2, NDUFV2, LAS1L, LGI1, ELP1,
UNC13A, ADRA1A, RNF168, DAO, LEP, TPH2, NDUFAF2, MAP6, MTFMT, PLA2G6, CFAP410, TARDBP, ANG, EEF1A2, PON3, NHLRC1, MBNL2, NDUFA13, NAGS, SLC6A4, HDAC8, CHCHD10, PREP, PANK2, NEK1,
ATP1A3, HLA-DRB1, NPY, NF2, SDHA, TUBB3, FOXRED1, PSAP, NEFH, TBX1, PPARGC1A, IGFALS, FUS, AMH, EIF2B2, BDNF, NDUFAF6, SOD1, ZFYVE26, MAOA, PRNP, NDUFS1, PDGFB, GNA11, UBQLN2,
CTSF, NDUFA2, VPS13A, NANOG, PRPH, NDUFA12, DSC3, SQSTM1, SLC19A3, SLC6A19, IL6, SSTR4, DGCR6, CUL4B, SUFU, ACKR3, ARSA, GABRG2, FTL, AIP, NDUFAF5, MCF2L, SLC39A4, EPM2A, MED12,
ST8SIA2, NDUFS3, EPHA4, NDUFV1, TRIM56, DCTN1, VIM, GLE1, MTPAP, PPARA, COX15, BRS3, PON1, VAPB, PDCD1, LPAR2, ERBB4, NDUFS7, PKD2L1, CSTB

Set: Mood Swings
An exaggeration of emotional affects such as laughing crying, or yawning beyond what the person feels. (Human Phenotype Ontology, HP_0000720)
Link: https://www.disgenet.org/browser/0/1/0/C0085633
